GO term: GDP-Man:Man(3)GlcNAc(2)-PP-Dol alpha-1,2-mannosyltransferase activity
Species: Gallus gallus
Database: Gene Ontology annotations
Description: Catalysis of the reaction: an alpha-D-Man-(1->3)-[alpha-D-Man-(1->6)]-beta-D-Man-(1->4)-beta-D-GlcNAc-(1->4)-alpha-D-GlcNAc-diphospho-di-trans,poly-cis-dolichol + 2 GDP-alpha-D-mannose = an alpha-D-Man-(1->2)-alpha-D-Man-(1->2)-alpha-D-Man-(1->3)-[alpha-D-Man-(1->6)]-beta-D-Man-(1->4)-beta-D-GlcNAc-(1->4)-alpha-D-GlcNAc-diphospho-di-trans,poly-cis-dolichol + 2 GDP + 2 H+.
Identifier: GO:0004377
Parent terms: is a alpha-1,2-mannosyltransferase activity; is a GlcNAc(2)-PP-Dol mannosyltransferase activity
Aspect: molecular function
Evidence codes: IBA biological aspect of ancestor; IEA electronic annotation

Genes annotated directly (1):
- ALG11 (ALG11, alpha-1,2-mannosyltransferase): enables, IEA; IBA
